# chromosome passenger complex

Organism: Danio rerio
Source: Gene Ontology annotations
Aspect: cellular component
Evidence codes: IBA biological aspect of ancestor; ISS sequence or structural similarity

A eukaryotically conserved protein complex that localizes to kinetochores in early mitosis, the spindle mid-zone in anaphase B and to the telophase midbody. It has been proposed that the passenger complex coordinates various events based on its location to different structures during the course of mitosis. Complex members include the BIR-domain-containing protein Survivin, Aurora kinase, INCENP and Borealin.

Genes annotated directly (2):
- aurkb (aurora kinase B): part of, IBA
- cdca8 (cell division cycle associated 8): part of, ISS; IBA

Identifier: GO:0032133
Synonyms: chromosomal passenger complex; CPC complex
Parent terms: is a microtubule associated complex
